ZNF253 (zinc finger protein 253)
Homo sapiens, ChEA3, ARCHS4 co-expression library

Content: the 300 genes whose expression follows the factor's most closely across public RNA-seq samples

Co-expressed genes (300):
MARCHF6, FAT1P1, SOX11, SRP9, CXADR, GRIP1, TAF1A, SZRD1, ZNF738, UPF1, CAPNS1, FNBP1L, U2AF2, MINK1, SDF4, ATXN7L3, LRRC59, NUDT3, MRPL42, RAB5C, MOGS, NREP, NANOG, MGAT4B, WDR1,
NUCB1, ZNF626, ZNF708, ZNF737, HDAC2, GANAB, MORF4L1, TLN1, MLLT11, INPPL1, MYH9, TAOK2, CHMP4B, P4HB, SOX4, STMN1, NELFB, CENPB, PPP6R1, RAB1B, PPP1R9B, RO60, ZNF93, PRKCSH, AKT1,
TMEM259, WNK3, LAMP1, GNB2, PHACTR4, RAB35, ISY1-RAB43, CBX5, ZNF382, ARHGDIA, FLII, TERF1, NFE2L1, HDGF, CHPF2, SEC61A1, ZFP42, TRAF7, GRINA, FZD3, BAG6, ERF, CTDNEP1, TUBA1A, PTBP2,
ZNF713, INF2, ZNF826P, ARF3, IRAK1, NIBAN2, FBRS, EIF4G1, DVL1, ACTN4, ZNF814, HNRNPL, TCF23, BTF3L4, CLUH, GNB1, ZNF286A, NACC1, RPS6KA4, MYO1C, PRRC2A, BLTP2, LASP1, DNAJC5, ZNF598,
WSB1, ZNF793, INTS1, OGFR, APH1A, FAM120A, PLEKHM2, ZNF675, EIF4E, PNPLA6, YKT6, HDLBP, PRPF19, ANXA11, PTPA, KLHL7, CDC42BPB, SUPT6H, NOP9, PLXNB2, UBE2Z, ZNF431, SLC4A2, DNM2, CIC,
TMSB15A, ZNF195, SH3BP5L, ZNF891, ZNF43, ACTN1, RPL3P2, SCAF1, DCUN1D1, GLB1L3, ZNF90, PIEZO1, HNRNPUL1, PPP1R12C, PKM, SNRNP70, ZDHHC5, PRKACA, SBF1, NOMO2, IZUMO2, CRIPTO3, NR6A1, CCDC90B, LRP10,
SART1, HNRNPUL2-BSCL2, GNAI2, RPAIN, SMG5, EHBP1L1, CA14, ATP1A1, MAPK1IP1L, TBC1D9B, ZNF774, AASS, SBNO2, GSTA4, ATP1A4, PKN1, ICA1L, TPD52L2, ARFGAP1, CSNK1G2, FAM221A, FLNA, UBE2V2, SCRIB, ZNF486,
KLF16, ZNF506, GTF2IP7, PCNX3, CCNB1IP1P2, RPL26P9, RER1, RCN2, UBE2M, ZNF91, KDM5C, CLPTM1, CRTAP, ZNF716, TRIM25, ADAM15, ZBTB7B, HAUS1, SLC39A7, ELF4, SANBR, N4BP2, CERS2, RUFY2, ZNF677,
SNRPN, FAM168B, TMED9, ATAT1, SSBP2, CANT1, RHOC, ZBTB8B, MAFK, OR7D2, REXO1, MSN, SUGT1, ZNF850, RAD23B, PACSIN2, CRIPTO, ZDHHC15, ESRRA, DRAXIN, HELLS, ANKRD52, MAP7D1, SLC38A10, ERGIC1,
FAM227A, AKT1S1, PES1, ZNF141, MAPKAPK2, CAPN1, MMS22L, ZNF100, UBE2Q2P2, ZNF566, TAGLN2, ACADVL, SINHCAF, MYOF, SKIL, DNMT3A, L1TD1, NDST1, IPO5P1, RRBP1, ZNF829, MAZ, ZC3H7B, PAAF1, GIPC1,
PCDHB2, DPYSL2, LRRC49, TRIM59, TLE5, CORO1B, SKI, ZNF865, ZNF254, SEPTIN9, SND1, EEF2, MPRIP, SLC12A4, SUMO2, ZMIZ2, TMEM105, CLPTM1L, NEURL4, CNOT12, BSG, ELOVL6, CAPN2, TRIM8, ZNF483,
TRIM73, NPFFR1, PCDHA10, PBX2, PAFAH1B2, ZNF674, TFE3, RXRA, MAP2K2, ZBTB8A, KIAA2013, TMEM68, AP4S1, ANXA6, EIF3B, ENAH, DAAM1, FGF13, VARS1, MFN2, GSK3A, FURIN, ARHGEF2, DAZAP1, ORC4
